# PIGW

Organism: Homo sapiens
Source: miEAA, miRTarBase mature

microRNAs (45):
- hsa-miR-6499-3p
- hsa-miR-377-5p
- hsa-miR-5583-3p
- hsa-miR-940
- hsa-miR-200a-3p
- hsa-miR-141-3p
- hsa-miR-7847-3p
- hsa-miR-4478
- hsa-miR-374b-5p
- hsa-miR-5692c
- hsa-miR-584-5p
- hsa-miR-4487
- hsa-miR-6799-5p
- hsa-miR-302f
- hsa-miR-7160-5p
- hsa-miR-558
- hsa-miR-1827
- hsa-miR-485-5p
- hsa-miR-6134
- hsa-miR-6880-5p
- hsa-miR-3163
- hsa-miR-6086
- hsa-miR-5692b
- hsa-miR-219b-3p
- hsa-miR-758-5p
- hsa-miR-6516-5p
- hsa-miR-3160-3p
- hsa-miR-4738-3p
- hsa-miR-218-2-3p
- hsa-miR-4695-5p
- hsa-miR-455-3p
- hsa-miR-4649-3p
- hsa-miR-4722-5p
- hsa-miR-3689d
- hsa-miR-4433a-3p
- hsa-miR-369-3p
- hsa-miR-374a-5p
- hsa-miR-665
- hsa-miR-6808-5p
- hsa-miR-4768-3p
- hsa-miR-6851-5p
- hsa-miR-1247-3p
- hsa-miR-6884-5p
- hsa-miR-6893-5p
- hsa-miR-3929
